Organism: Homo sapiens
Source: Enrichr library PFOCR Pathways 2023
Set type: genes read from a pathway figure of a published paper
Resource: https://pfocr.wikipathways.org/

Genes (10):
- AKT1 (AKT serine/threonine kinase 1)
- C2 (complement C2)
- EEF2K (eukaryotic elongation factor 2 kinase)
- LPA (lipoprotein(a))
- PDK1 (pyruvate dehydrogenase kinase 1)
- PGC (progastricsin)
- PTEN (phosphatase and tensin homolog)
- RHEB (Ras homolog, mTORC1 binding)
- RICTOR (RPTOR independent companion of MTOR complex 2)
- SIK2 (salt inducible kinase 2)

Gene set: PMC3693544 F2
Study: PMC3693544
